# Prostaglandin D2

Organism: Homo sapiens
Source: Harmonizome dataset CTD Gene-Chemical Interactions
Set type: chemical
Association: gene-chemical associations by manual literature curation
Measurement: association by literature curation

A member of the class of prostaglandins D that is prosta-5,13-dien-1-oic acid substituted by hydroxy groups at positions 9 and 15 and an oxo group at position 11 (the 5Z,9alpha,13E,15S- stereoisomer). (Chemical Entities of Biological Interest Ontology, CHEBI_15555)

Genes (25):
- PPARG (peroxisome proliferator activated receptor gamma)
- TGFB1 (transforming growth factor beta 1)
- HCAR2 (hydroxycarboxylic acid receptor 2)
- AKR1C3 (aldo-keto reductase family 1 member C3)
- TG (thyroglobulin)
- PPP1R12A (protein phosphatase 1 regulatory subunit 12A)
- MAPK1 (mitogen-activated protein kinase 1)
- TAC1 (tachykinin precursor 1)
- CRYAB (crystallin alpha B)
- CASP3 (caspase 3)
- IL1B (interleukin 1 beta)
- MAPK3 (mitogen-activated protein kinase 3)
- IL6 (interleukin 6)
- PTGS2 (prostaglandin-endoperoxide synthase 2)
- EPHX2 (epoxide hydrolase 2)
- TNF (tumor necrosis factor)
- CXCL2 (C-X-C motif chemokine ligand 2)
- PARP1 (poly(ADP-ribose) polymerase 1)
- TNFRSF11B (TNF receptor superfamily member 11b)
- PTGDR (prostaglandin D2 receptor)
- TSHB (thyroid stimulating hormone subunit beta)
- UCP2 (uncoupling protein 2)
- EGF (epidermal growth factor)
- PTGDR2 (prostaglandin D2 receptor 2)
- ARHGDIB (Rho GDP dissociation inhibitor beta)

Link: http://ctdbase.org/detail.go?type=chem&acc=D015230
